Organism: Homo sapiens
Source: GenCC gene-disease validity submissions

Genes (1):
- SLC25A46 (solute carrier family 25 member 46): moderate (autosomal recessive, Ambry Genetics); definitive (autosomal recessive, ClinGen) PMID:26168012 PMID:27430653; strong (autosomal recessive, Labcorp Genetics (formerly Invitae)) PMID:26168012 PMID:26951855; definitive (autosomal recessive, G2P)

Disease: neuropathy, hereditary motor and sensory, type 6B
Identifier: MONDO:0014671
